molecular sequestering activity
Gallus gallus, Gene Ontology annotations

Binding to a specific molecule to prevent it from interacting with other partners or to inhibit its localization to the area of the cell or complex where it is active.

Identifier: GO:0140313
Parent terms: is a molecular_function
Child terms with annotated genes: protein sequestering activity (45); receptor decoy activity (3); metal ion sequestering activity (3); RNA sequestering activity (2)
Aspect: molecular function
Evidence codes: IBA biological aspect of ancestor; IEA electronic annotation

Genes annotated directly (5):
- CALM1 (calmodulin 1): enables, IEA
- GOPC (golgi associated PDZ and coiled-coil motif containing): enables, IEA
- SQSTM1 (sequestosome 1): enables, IEA
- TSSC4 (tumor suppressing subtransferable candidate 4): enables, IBA; IEA
- WDR44 (WD repeat domain 44): enables, IBA; IEA

Further genes annotated to more specific terms (52):
HSPA5, INHA, GATSL3, SMO, INSIG2, YWHAE, CTNND1, YWHAZ, FRMD1, SAG, TTC36, TMSB15B, LAPTM5, SFN, STAT3, GPR182, DBN1, YWHAB, CER1, NFKBIA, A0A8V1AA19, FTH1, SMAD6, GREM1, NAGLU,
PXN, ADARB2, FRMD6, BRAP, CASQ2, STK11IP, KIF1BP, TARBP2, INHBA, PDCD5, DZIP1, IMPACT, UPF3A, MGRN1, SESN2, TMSB4X, LRRC15, TMSB4B, INSIG1, NFKBIE, YWHAG, CLU, CD59, TNFRSF6B, NPR3,
ZNFX1, PLIN1
